GO term: pyrimidine nucleobase transmembrane transport
Species: Bos taurus
Database: Gene Ontology annotations
Description: The process in which pyrimidine is transported across a membrane.
Identifier: GO:1904082
Parent terms: is a pyrimidine nucleobase transport; is a pyrimidine-containing compound transmembrane transport
Child terms with annotated genes: uracil transmembrane transport (3)
Aspect: biological process
Evidence codes: IEA electronic annotation; ISS sequence or structural similarity

Genes annotated directly (2):
- SLC29A1 (solute carrier family 29 member 1): involved in, IEA
- SLC29A3 (solute carrier family 29 member 3): involved in, IEA; ISS

Further genes annotated to more specific terms (1):
- SLC29A2 (solute carrier family 29 member 2)
